Organism: Homo sapiens
Source: ChEA3 tissue library, fibroblast
Content: genes co-expressed with the factor in samples of this tissue

Co-expressed genes (300):
DAPL1, LRG1, RP11-52B19.10, HOATZ, SCN3B, EPHA10, CYP17A1, ZBTB8B, KCNH6, PRMT8, C6orf141, SLC9B1, GPR132, OR7E39P, RP5-1068B5.1, OR7E43P, PIAS1, PFKFB1, CCL22, KIR3DX1, NPHS1, CFAP418, LDHBP1, RPL12P10, NR5A2,
RP11-346D6.4, CDKL5, RPS24P8, NCCRP1, RP11-244F12.1, EXPH5, MAB21L3, SKP1P1, CFAP299, STKLD1, SFMBT1, DHODH, IL10, ZIK1P1, MTCO3P21, TBX6, RP11-234N17.1, AC063976.7, RP11-486A14.1, WNT9B, SNX29P2, RSPH3, RP3-393P12.1, RP13-383K5.4, CAPNS2,
ITGAL, RPL31P2, BNIPL, FN3K, C5AR1, CR1, RP11-58E21.1, ETFA, CLDN22, SLC13A5, SKAP2, GP2, CCDC88B, IFT22, UNC13C, RP11-758N13.3, GPR12, MED31, FCRL2, CFAP92, CTCFL, TTBK2, QTRT1, CYP8B1, KRT42P,
RPL7P41, SPC25, SEC14L4, PCDHB11, PDCD7, KCTD9P4, KCTD9P2, SPACA6, ZNF180, IKZF3, RPL12P17, PSPN, MILR1, GTF2IP11, DEGS2, CFAP97D1, ONECUT3, RP11-231P20.2, FUT1, C1orf210, GS1-309P15.4, ZNF169, SDR42E1, STMND1, ZNF766,
CPAMD8, GALR1, ANKRD36BP2, WDR17, EFHB, CCDC27, NDUFS6, SNX31, ZNF548, MRPS33, NFAM1, MTRFR, LRRC46, IQCN, STAP2, SLC26A8, MYOZ3, SLC47A1, CHEK1, AC156455.2, RP11-266L9.1, FAM227A, GNG7, FBXO24, SLC36A2,
RP11-515E23.1, PPP5D1P, TBC1D27P, SPATA1, DGKB, RPS6KL1, ZNF521, RP11-805L22.2, TMC8, TNFRSF9, CNKSR3, BCAS1, NOTO, CMB9-22P13.1, RP11-307A17.2, MAPT, CC2D1A, IYD, SPATA21, SULT2A1, ZNF764, RP1-283E3.4, ANKRD45, GSDMA, DOC2A,
ZNF844, GSTM1, PDHX, SLC25A34, LY9, SCML4, LRRC57, ZNF154, SNRPFP1, G6PC2, TERB1, RP11-362F19.2, AC010886.2, UBAP1L, SIGLEC8, PRRG4, ZNF321P, DSTYK, IRGM, ZNF793, TINCR, UGT1A1, A2ML1, DRAXIN, TCAF2,
STAC2, ARID4B, MGC2752, ZNF713, CXCR2, REXO1L1P, FRG2, FTH1P4, CCDC30, AMD1P4, ATP1A4, ACACB, FCAR, CEACAM22P, RTBDN, GYG2P1, MFSD2B, SHISAL2A, ZNF470, TLCD5, SLC4A5, UPK1B, ZNF594, RP11-308D16.2, SPN,
PNPLA1, TSLIG2, RNASEK-C17orf49, TCF23, ATP6V0D2, VAV1, DNAH3, FAM9C, PINLYP, CHRNA7, NTRK3, AC008565.1, ANKRD30BP2, ZNF665, TMPRSS2, NR1I3, SLC52A1, SPMIP8, ZNF366, CCDC122, ZBTB8A, AC074019.2, RP11-1348G14.1, NKTR, DNAAF6,
RP11-531F16.3, NOS1, C6orf163, RP11-941H19.2, TMPRSS11BNL, CFAP221, VSTM2A, KLF17, WHAMM, GRM6, DRC8, ECT2L, CCDC158, FTLP10, NEIL1, DDX50P1, ZIM3, CA6, RP11-551L14.4, TLR10, TAS2R4, PCDHA4, AGBL4, USHBP1, C2orf81,
MPIG6B, CRIPTO3, GRAMD2A, ZNF385C, POLM, RP11-583F2.1, ISLR2, KIF6, ALG1L9P, PYGM, CYTH4, C12orf60, YWHAQP5, PLEKHD1, GRK4, ENAM, GOLGA6L22, MISO1, MRPS17P1, LINC02210, PTCHD1, RP11-339B9.1, SLC7A13, RP11-74M13.4, TRPM8,
MYO1F, CAPS, ABHD1, RINL, C8orf74, AC016712.1, RPS24P6, FBXW12, ASPA, DCDC1, SLC28A2, AL353898.1, ANOS2P, MEFV, SPINK9, ING1, SLC36A3, ZNF215, APTX, RP11-346I3.2, MCF2L2, CNBD2, ZNF747, TF, RP11-467J12.4

Transcription factor: AIRE (autoimmune regulator)
